Organism: Mus musculus
Source: MSigDB 2026.2.Mm, Mammalian Phenotype Ontology

Members (9):
- Adam17 (a disintegrin and metallopeptidase domain 17)
- Bmp4 (bone morphogenetic protein 4)
- Cyp1b1 (cytochrome P450, family 1, subfamily b, polypeptide 1)
- Foxc1 (forkhead box C1)
- Foxc2 (forkhead box C2)
- Foxe3 (forkhead box E3)
- Foxf2 (forkhead box F2)
- Lgr4 (leucine-rich repeat-containing G protein-coupled receptor 4)
- Sh3pxd2b (SH3 and PX domains 2B)

Set: MP_ABNORMAL_CANAL_OF_SCHLEMM_MORPHOLOGY
any structural anomaly in the vascular structure encircling the anterior chamber of the eye, through which the aqueous humor is returned to the blood circulation
Exact source: MP:0005204
